# Cerebellar hemangioblastoma

Organism: Homo sapiens
Source: DisGeNET, all sources
Class: Neoplastic Process

Score 0.1 to 0.3 (2):
VHL CCND1

Score below 0.1, mostly text-mined (4):
ACTN4, EPO, PAX2, PAX8

UMLS: C1332900
